Warburg micro syndrome 1
Xenopus laevis, Alliance of Genome Resources disease annotations

A Warburg micro syndrome characterized by microcephaly, microphthalmia, microcornea, congenital cataracts, optic atrophy, cortical dysplasia, in particular corpus callosum hypoplasia, severely impaired intellectual development, spastic diplegia, and hypogonadism that has material basis in autosomal recessive inheritance of homozygous or compound heterozygous mutation in the RAB3GAP1 gene on chromosome 2q21.

Identifier: DOID:0110716
Synonyms: Micro Syndrome 1; WARBM1
Parent terms: is a Warburg micro syndrome
Evidence codes: IEA electronic annotation

Associated genes (2):
- rab3gap1.L (RAB3 GTPase activating protein catalytic subunit 1 L homeolog): implicated via orthology, IEA based on RAB3GAP1 (Hsa)
- rab3gap1.S (RAB3 GTPase activating protein catalytic subunit 1 S homeolog): implicated via orthology, IEA based on RAB3GAP1 (Hsa)
